aromatic amino acid metabolic process
Drosophila melanogaster, Gene Ontology annotations

The chemical reactions and pathways involving aromatic amino acid family, amino acids with aromatic ring (phenylalanine, tyrosine, tryptophan).

Identifier: GO:0009072
Synonyms: aromatic amino acid family metabolic process; aromatic amino acid family metabolism
Parent terms: is a amino acid metabolic process; is a carboxylic acid metabolic process
Child terms with annotated genes: aromatic amino acid biosynthetic process (2); aromatic amino acid catabolic process (12); 'de novo' NAD+ biosynthetic process from L-tryptophan (2)
Aspect: biological process
Evidence codes: IEA electronic annotation

Genes annotated directly: involved in, IEA (8):
Trhn, Faa, ple, GstZ2, Hpd, Tat, GstZ1, Hn

Further genes annotated to more specific terms (7):
cd, cn, Hdc, hgo, KFase, Nadsyn, v
